resistance to chemicals: decreased (echinocandin)
Saccharomyces cerevisiae S288C, Saccharomyces Genome Database phenotype annotations

Parent terms: is a resistance to chemicals: decreased

Genes whose perturbation gives this phenotype (32):
- RPB7 (DNA-directed RNA polymerase II subunit RPB7): null, heterozygous diploid, systematic mutation set PMID:24360837
- PFA4 (palmitoyltransferase PFA4): null, homozygous diploid, systematic mutation set PMID:24360837
- SKT5 (Skt5p): null, homozygous diploid, systematic mutation set PMID:24360837
- FKS1 (1,3-beta-D-glucan synthase): null, heterozygous diploid, systematic mutation set PMID:24360837
- SEC4 (Rab family GTPase SEC4): null, heterozygous diploid, systematic mutation set PMID:24360837
- CHS5 (Chs5p): null, homozygous diploid, systematic mutation set PMID:24360837
- ERG5 (C-22 sterol desaturase): null, heterozygous diploid, systematic mutation set PMID:24360837; null, homozygous diploid, systematic mutation set PMID:24360837
- SSD1 (mRNA-binding translational repressor SSD1): null, heterozygous diploid, systematic mutation set PMID:24360837
- CHS7 (Chs7p): null, homozygous diploid, systematic mutation set PMID:24360837
- ILM1 (Ilm1p): null, homozygous diploid, systematic mutation set PMID:24360837
- YDR433W: null, homozygous diploid, systematic mutation set PMID:24360837
- NUP188 (Nup188p): null, homozygous diploid, systematic mutation set PMID:24360837
- PPZ2 (salt homeostasis regulator): null, heterozygous diploid, systematic mutation set PMID:24360837
- ROM2 (Rho family guanine nucleotide exchange factor ROM2): null, heterozygous diploid, systematic mutation set PMID:24360837; null, homozygous diploid, systematic mutation set PMID:24360837
- NPL3 (mRNA-binding protein NPL3): null, homozygous diploid, systematic mutation set PMID:24360837
- NGL1 (RNA exonuclease): null, heterozygous diploid, systematic mutation set PMID:24360837
- THP1 (Thp1p): null, heterozygous diploid, systematic mutation set PMID:24360837
- SVL3 (Svl3p): null, homozygous diploid, systematic mutation set PMID:24360837
- YJR023C: null, heterozygous diploid, systematic mutation set PMID:24360837
- SMI1 (Smi1p): null, homozygous diploid, systematic mutation set PMID:24360837
- RPN13 (proteasome regulatory particle lid subunit RPN13): null, heterozygous diploid, systematic mutation set PMID:24360837
- SUP45 (translation termination factor eRF1): null, heterozygous diploid, systematic mutation set PMID:24360837
- IDP1 (isocitrate dehydrogenase (NADP(+)) IDP1): null, homozygous diploid, systematic mutation set PMID:24360837
- RPB11 (DNA-directed RNA polymerase II core subunit RPB11): null, heterozygous diploid, systematic mutation set PMID:24360837
- RPB9 (DNA-directed RNA polymerase II core subunit RPB9): null, heterozygous diploid, systematic mutation set PMID:24360837
- BCK2 (Bck2p): null, homozygous diploid, systematic mutation set PMID:24360837
- CHS6 (Chs6p): null, homozygous diploid, systematic mutation set PMID:24360837
- YBL062W: null, homozygous diploid, systematic mutation set PMID:24360837
- MIG2 (Mig2p): null, heterozygous diploid, systematic mutation set PMID:24360837
- SWI4 (SBF complex DNA-binding subunit SWI4): null, homozygous diploid, systematic mutation set PMID:24360837
- YLL032C (uncharacterized protein): null, homozygous diploid, systematic mutation set PMID:24360837
- CHS3 (chitin synthase CHS3): null, homozygous diploid, systematic mutation set PMID:24360837
